GO term: protein geranylgeranyltransferase activity
Species: Macaca mulatta
Database: Gene Ontology annotations
Description: Catalysis of the covalent addition of a geranylgeranyl (20-carbon isoprenoid) group via thioether linkages to a cysteine residue at or near the C terminus of a protein.
Identifier: GO:0004661
Synonyms: protein-cysteine geranylgeranyltransferase activity
Parent terms: is a protein prenyltransferase activity
Child terms with annotated genes: CAAX-protein geranylgeranyltransferase activity (3); Rab geranylgeranyltransferase activity (3)
Aspect: molecular function
Evidence codes: IEA electronic annotation

Genes annotated directly: enables, IEA (6):
- PGGT1B (protein geranylgeranyltransferase type I subunit beta)
- PTAR1 (protein prenyltransferase alpha subunit repeat containing 1)
- HOOK3 (hook microtubule tethering protein 3)
- RABGGTA (Rab geranylgeranyltransferase subunit alpha)
- RABGGTB (Rab geranylgeranyltransferase subunit beta)
- FNTA (farnesyltransferase, CAAX box, subunit alpha)
